# Spondyloepiphyseal dysplasia

Organism: Homo sapiens
Source: Human Phenotype Ontology gene annotations

A disorder of bone growth affecting the vertebrae and the ends of the long bones (epiphyses).

Genes with this phenotype in their diseases (18):
- SLC13A1 (solute carrier family 13 member 1): hyposulfatemia with skeletal dysplasia (OMIM:621654, 1/1)
- ACAN (aggrecan): Spondyloepiphyseal dysplasia, Kimberley type (ORPHA:93283, very frequent); spondyloepiphyseal dysplasia, Kimberley type (OMIM:608361)
- COL11A1 (collagen type XI alpha 1 chain): Stickler syndrome type 2 (OMIM:604841)
- COL9A1 (collagen type IX alpha 1 chain): Autosomal recessive Stickler syndrome (ORPHA:250984, occasional)
- RPL10 (ribosomal protein L10): intellectual developmental disorder, X-linked, syndromic 35 (OMIM:300998, 2/2); X-linked intellectual disability-cerebellar hypoplasia-spondylo-epiphyseal dysplasia syndrome (ORPHA:459070, frequent)
- COL9A3 (collagen type IX alpha 3 chain): Autosomal recessive Stickler syndrome (ORPHA:250984, occasional)
- RNU4ATAC (RNA, U4atac small nuclear): Roifman syndrome (ORPHA:353298, frequent); Roifman syndrome (OMIM:616651)
- LOXL3 (lysyl oxidase like 3): Autosomal recessive Stickler syndrome (ORPHA:250984, occasional)
- COL2A1 (collagen type II alpha 1 chain): spondyloperipheral dysplasia (OMIM:271700); spondyloepiphyseal dysplasia Stanescu type (OMIM:616583); Stickler syndrome type 1 (OMIM:108300); 1 more
- CHST3 (carbohydrate sulfotransferase 3): spondyloepiphyseal dysplasia with congenital joint dislocations (OMIM:143095)
- NMNAT1 (nicotinamide nucleotide adenylyltransferase 1): spondyloepiphyseal dysplasia, sensorineural hearing loss, impaired intellectual development, and leber congenital amaurosis (OMIM:619260, 4/4)
- COL9A2 (collagen type IX alpha 2 chain): Autosomal recessive Stickler syndrome (ORPHA:250984, occasional)
- TRAPPC2 (trafficking protein particle complex subunit 2): spondyloepiphyseal dysplasia tarda, X-linked (OMIM:313400)
- TRPV4 (transient receptor potential cation channel subfamily V member 4): spondyloepiphyseal dysplasia Maroteaux type (OMIM:184095, 7/7)
- CCN6 (cellular communication network factor 6): Progressive pseudorheumatoid dysplasia (ORPHA:1159, very frequent)
- IARS2 (isoleucyl-tRNA synthetase 2, mitochondrial): Cataract-growth hormone deficiency-sensory neuropathy-sensorineural hearing loss-skeletal dysplasia syndrome (ORPHA:436174, very frequent)
- SMARCAL1 (SNF2 related chromatin remodeling annealing helicase 1): Schimke immuno-osseous dysplasia (ORPHA:1830, frequent); Schimke immuno-osseous dysplasia (OMIM:242900, 2/2)
- MBTPS1 (membrane bound transcription factor peptidase, site 1): spondyloepiphyseal dysplasia, kondo-fu type (OMIM:618392, 1/1)

Identifier: HP:0002655
Parent terms: is a Skeletal dysplasia
